tRNA processing
Candidozyma auris, Gene Ontology annotations

The process in which a pre-tRNA molecule is converted to a mature tRNA, ready for addition of an aminoacyl group.

Identifier: GO:0008033
Synonyms: tRNA maturation
Parent terms: is a RNA processing; is a tRNA metabolic process
Child terms with annotated genes: tRNA splicing, via endonucleolytic cleavage and ligation (9); tRNA modification (25); tRNA 3'-end processing (3); mitochondrial tRNA processing (1); tRNA 5'-end processing (6)
Aspect: biological process
Evidence codes: IEA electronic annotation

Genes annotated directly: acts upstream of or within, IEA (31):
CJI97_001628, B9J08_003474, B9J08_001945, B9J08_003963, B9J08_001625, B9J08_003059, CJI97_002464, CJI97_003716, B9J08_004574, CJI97_001685, B9J08_003485, CJI97_005062, CJI97_003267, CJI97_001301, B9J08_003641, B9J08_004009, CJI97_002606, CJI97_003559, B9J08_003196, B9J08_001598, CJI97_001712, CJI97_005716, CJI97_004645, B9J08_003293, B9J08_003713,
CJI97_003131, B9J08_001304, CJI97_004651, B9J08_002153, CJI97_003405, CJI97_001033

Further genes annotated to more specific terms (39):
CJI97_004798 B9J08_001623 B9J08_003018 B9J08_000992 B9J08_001912 CJI97_003568 B9J08_000708 B9J08_003327 B9J08_004801 B9J08_001495 B9J08_004414 B9J08_002957 B9J08_004323 B9J08_002644 CJI97_005389 B9J08_003494 CJI97_001853 B9J08_003890 B9J08_005220 B9J08_003154 B9J08_001879 B9J08_005305 CJI97_000166 B9J08_003745 B9J08_004867
CJI97_001859 B9J08_004251 CJI97_001011 CJI97_004584 B9J08_000898 B9J08_000230 CJI97_003402 CJI97_004585 CJI97_003030 B9J08_000942 CJI97_003428 B9J08_004807 B9J08_002044 B9J08_002316
